Organism: Homo sapiens
Source: DSigDB
Evidence: kinase inhibitor profiling, Kinome Scan panel

Targets (31):
- KIT (KIT proto-oncogene, receptor tyrosine kinase): Kd 83.0 nM; Kd 990.0 nM; Kd 170.0 nM; Kd 200.0 nM
- TYK2 (tyrosine kinase 2): Kd 410.0 nM
- HIPK4 (homeodomain interacting protein kinase 4): Kd 560.0 nM
- RET (ret proto-oncogene): Kd 150.0 nM; Kd 89.0 nM; Kd 320.0 nM; Kd 72.0 nM
- BRAF (B-Raf proto-oncogene, serine/threonine kinase): Kd 330.0 nM
- EPHB6 (EPH receptor B6): Kd 43.0 nM
- CIT (citron rho-interacting serine/threonine kinase): Kd 87.0 nM
- STK10 (serine/threonine kinase 10): Kd 60.0 nM
- RAF1 (Raf-1 proto-oncogene, serine/threonine kinase): Kd 390.0 nM
- PDGFRB (platelet derived growth factor receptor beta): Kd 240.0 nM
- ABL1 (ABL proto-oncogene 1, non-receptor tyrosine kinase): Kd 440.0 nM; Kd 300.0 nM; Kd 920.0 nM
- MAP3K20 (mitogen-activated protein kinase kinase kinase 20): Kd 63.0 nM
- TAOK2 (TAO kinase 2): Kd 140.0 nM
- LCK (LCK proto-oncogene, Src family tyrosine kinase): Kd 640.0 nM
- YES1 (YES proto-oncogene 1, Src family tyrosine kinase): Kd 940.0 nM
- CSF1R (colony stimulating factor 1 receptor): Kd 250.0 nM
- TAOK3 (TAO kinase 3): Kd 720.0 nM
- LYN (LYN proto-oncogene, Src family tyrosine kinase): Kd 370.0 nM
- MAP4K5 (mitogen-activated protein kinase kinase kinase kinase 5): Kd 830.0 nM
- DDR2 (discoidin domain receptor tyrosine kinase 2): Kd 960.0 nM
- MAP3K19 (mitogen-activated protein kinase kinase kinase 19): Kd 54.0 nM
- DDR1 (discoidin domain receptor tyrosine kinase 1): Kd 13.0 nM
- FLT1 (fms related receptor tyrosine kinase 1): Kd 800.0 nM
- TIE1 (tyrosine kinase with immunoglobulin like and EGF like domains 1): Kd 150.0 nM
- RIPK2 (receptor interacting serine/threonine kinase 2): Kd 950.0 nM
- EIF2AK2 (eukaryotic translation initiation factor 2 alpha kinase 2): Kd 950.0 nM
- FRK (fyn related Src family tyrosine kinase): Kd 590.0 nM
- MAP3K7 (mitogen-activated protein kinase kinase kinase 7): Kd 490.0 nM
- FLT3 (fms related receptor tyrosine kinase 3): Kd 730.0 nM
- SLK (STE20 like kinase): Kd 510.0 nM
- EIF2AK4 (eukaryotic translation initiation factor 2 alpha kinase 4): Kd 55.0 nM

Compound: CHIR-265/RAF-265
